Disease: immunodeficiency 102
Species: Homo sapiens
Database: GenCC gene-disease validity submissions
Identifier: MONDO:0024781

Genes (1):
- SASH3 (SAM and SH3 domain containing 3): definitive (x-linked, Ambry Genetics); strong (x-linked, Labcorp Genetics (formerly Invitae)) PMID:19604361 PMID:33876203; strong (x-linked, PanelApp Australia) PMID:33876203; supportive (x-linked recessive, Orphanet) PMID:33876203 PMID:35464398
